Transcription factor: ZNF335 (zinc finger protein 335)
Species: Homo sapiens
Database: ChEA3 tissue library, fibroblast
Content: genes co-expressed with the factor in samples of this tissue

Co-expressed genes (300):
RP1-196A12.1 IL17C ABC8-43014700C16.1 NIFKP9 FAM204BP NDUFB4P8 CTC-412M14.5 AC074338.4 RP11-616K22.1 CNNM1 RP11-629O1.4 ZNF322P1 RP11-420K14.6 ZNF407 HMGB1P24 BRI3BPP1 HELQ RP11-252I14.2 MED13P1 MT1DP RP11-525G12.1 GTF2IP23 LINC01556 GFM1 CDK15
RPL5P4 TTC21A RP11-689J19.1 AC007394.3 OR7E24 SP140L RP11-369K16.1 SYCP2 RP1-37M3.8 RP11-401L13.4 RP11-681H10.1 MST1R OR7E35P ZNF34 CTD-2370N5.3 IGIP HECTD4 CTC-471F3.5 LAMTOR5P1 SEC24D TAF1A MEMO1P3 YTHDC2 AGAP4 DELE1
RP11-404P21.9 RPL36AP13 TRAPPC12 RPTOR SYMPK CACTIN OSBPL11 NF1 RP11-848G14.2 ZBTB48 TBC1D24 OVCH1 EPHA2 SLX4 NPLOC4 CHD2 PCGF3 TEX21P LRRFIP2 SEC24C SEC16A ZZEF1 MTCL2 CCDC39 CAPN15
AP004290.1 RP11-474D14.2 AGAP7P FAM199X KMT2B ACIN1 ZNF251 DHX34 HGS C15orf62 KDM2A RPP14 TP53BP1 ZNF410 TAOK2 BRF1 AGAP10P ARHGEF11 NUMA1 BAG6 ARHGEF1 SGSM2 CLASRP ARFGAP1 FLII
RNF31 PPP1R26 DNAAF9 RP11-1305N21.3 TYK2 KDM4B NCKAP5L SH2B1 ATG2A SLC39A10 HCFC1 ZNF446 TPBG E4F1 PHRF1 MAPK8IP3 SLC12A9 UPF1 RPL23AP50 DIDO1 MGRN1 DNM2 SPATA1 CCAR2 KMT2D
SEPTIN7P5 RPL7P55 MED23 KIFC3 DDX23 STRN4 TBX18 AP3D1 GCN1 GAK ZSCAN29 URB1 SEC24B LRCH4 ZSWIM8 PLCG1 DOT1L INTS1 TNK2 ANP32BP3 BNIP3P5 SMCR8 SRCAP DHX38 CTB-50L17.10
ARMC5 NEURL4 ZNF687 GNRH1 RP11-756A22.7 KIF7 REXO1 LLGL1 ORAI2 MLLT6 RTEL1 ZNF646 GTF3C1 RTEL1-TNFRSF6B CIC MICAL3 PKD1 HERC2 SPTAN1 DDB1 SBNO2 MAN2C1 MATCAP1 MYRIP TFF2
FOXK2 USP36 SNRNP70 HPSE2 EDC4 UBR4 CICP14 NSUN4 DGKZ VAC14 RPL29P14 GBF1 PIDD1 PGGT1B BAG3 CIT ZBTB7B ADD1 TRIO MIGA2 AKAP8L BCAR1 ZNF512B NCOA2 MYO9B
DLG4 TNRC6A U2AF2 XAB2 PCNX3 CLK3 RP11-567G24.1 CCDC57 ASXL1 SUPT5H ANKRD52 MIDN PRRC2A REPIN1 SFSWAP MZF1 ATAD3B BRD2 PI4KA ATXN7L3 CEP170B CABIN1 TEX261 SAFB2 LONP1
PPP6R1 RP11-810O3.2 TBC1D10B MSTO1 INTS11 TRRAP CDC42BPB PAIP1P1 MIER2 MED25 GRK2 ILF3 SIPA1L3 DDX41 GLYR1 MYO18A CCDC85C FAM193B ANAPC2 CLUH POLR1A CLCN6 TSPYL2 HMGB1P21 RGP1
ZC3H7B USP19 MAP3K11 TNRC18 INPPL1 CSNK1D NOP9 AP2A1 SCRIB PPP1R12C ST3GAL2 PPP1R9B SMARCA4 PTPRS CCDC142 CHD6 STK11IP ELL CEP97 PIEZO1 HTT ARHGEF10L GATD1 CMTR1 EIF4G1
ZNF316 SZT2 ARMCX4 RAI1 CTIF AMDHD1 HP1BP3 RRP12 AMBRA1 FBXL19 CNOT3 MPRIP SMURF1 PILRB BRD1 DDX39B TCL1B DHX37 TMEM259 SBF1 PKD1P1 AKT3 NACC1 AP5B1 MECP2
